Relations of Homo sapiens SLF2 in curated interaction databases, through Pathway Commons

SLF2 interacts with ATRX (BioGRID) [PMID 34780483]; BRCA1 (IntAct/BioGRID) [PMID 29656893]; CALM1 (BioGRID) [PMID 15840729]; CALM2 (BioGRID) [PMID 15840729]; CALM3 (BioGRID) [PMID 15840729]; CBS (IntAct) [PMID 35914814]; CENPA (BioGRID) [PMID 34079125]; COP1 (BioGRID) [PMID 37689310]; DDA1 (BioGRID) [PMID 37689310]; ELAVL1 (BioGRID) [PMID 19322201]; GCFC2 (IntAct/BioGRID) [PMID 26496610]; GLCE (BioGRID) [PMID 33961781]; H2BC20P (IntAct/BioGRID) [PMID 30021884]; H4C1 (BioGRID) [PMID 30804502]; H4C11 (BioGRID) [PMID 30804502]; H4C12 (BioGRID) [PMID 30804502]; H4C13 (BioGRID) [PMID 30804502]; H4C14 (BioGRID) [PMID 30804502]; H4C15 (BioGRID) [PMID 30804502]; H4C16 (BioGRID) [PMID 30804502]; H4C2 (BioGRID) [PMID 30804502]; H4C3 (BioGRID) [PMID 30804502]; H4C4 (BioGRID) [PMID 30804502]; H4C5 (BioGRID) [PMID 30804502]; H4C6 (BioGRID) [PMID 30804502].
SLF2 interacts with H4C8 (BioGRID) [PMID 30804502]; H4C9 (BioGRID) [PMID 30804502]; ITGA1 (IntAct/BioGRID) [PMID 26496610]; NSMCE1 (IntAct/BioGRID) [PMID 26186194, 28514442, 33961781]; NSMCE2 (BioGRID) [PMID 33961781]; NSMCE3 (BioGRID) [PMID 33961781]; NSMCE4A (BioGRID) [PMID 33961781]; NUP43 (BioGRID) [PMID 37689310]; OPTN (IntAct/BioGRID) [PMID 20195357]; PML (BioGRID) [PMID 34795231]; PSMA1 (IntAct/BioGRID) [PMID 32296183]; RAD18 (IntAct/BioGRID) [PMID 24981860, 26496610, 33961781]; RIN3 (IntAct) [PMID 31413325]; S100B (BioGRID) [PMID 33961781]; SCHIP1 (IntAct) [PMID 20195357]; SFMBT2 (IntAct/BioGRID) [PMID 32296183]; SIMC1 (IntAct/BioGRID) [PMID 33961781, 36373674]; SLF1 (IntAct/BioGRID) [PMID 26496610, 32389690, 33961781, 36373674]; SLX4 (BioGRID) [PMID 37071664]; SMC5 (IntAct/BioGRID) [PMID 32389690, 33961781, 36373674]; SMC6 (IntAct/BioGRID) [PMID 26496610, 32389690, 33961781]; TRIM14 (IntAct/BioGRID) [PMID 32296183]; YWHAH (IntAct/BioGRID) [PMID 36931259]; ZMYM2 (BioGRID) [PMID 32891193]; ZRANB1 (BioGRID) [PMID 35944360].
SLF2 is in a complex with EID3 (IntAct) [PMID 14681455, 27427983, 32389690]; NSMCE1 (IntAct) [PMID 14681455, 27427983, 32389690]; NSMCE2 (IntAct) [PMID 14681455, 27427983, 32389690]; NSMCE3 (IntAct) [PMID 14681455, 27427983, 32389690]; NSMCE4A (IntAct) [PMID 14681455, 27427983, 32389690]; SLF1 (IntAct) [PMID 14681455, 27427983, 32389690]; SMC5 (IntAct) [PMID 14681455, 27427983, 32389690]; SMC6 (IntAct) [PMID 14681455, 27427983, 32389690].